Organism: Mus musculus
Source: Gene Ontology annotations
Aspect: biological process
Evidence codes: IEA electronic annotation; ISO sequence orthology; ISS sequence or structural similarity

Genes annotated directly (2):
- Itgb1 (integrin beta 1 (fibronectin receptor beta)): involved in, ISS; IEA; ISO
- Fap (fibroblast activation protein): involved in, ISS; IEA; ISO

Further genes annotated to more specific terms (3):
- Idua (iduronidase, alpha-L)
- Cst3 (cystatin C)
- Vsir (V-set immunoregulatory receptor)

GO term: regulation of collagen catabolic process
Any process that modulates the rate, frequency or extent of collagen catabolism. Collagen catabolism is the proteolytic chemical reactions and pathways resulting in the breakdown of collagen in the extracellular matrix.
Identifier: GO:0010710
Synonyms: regulation of collagen breakdown; regulation of collagen catabolism; regulation of collagen degradation
Parent terms: is a regulation of catabolic process; is a regulation of collagen metabolic process
Regulates: regulates collagen catabolic process
Child terms with annotated genes: negative regulation of collagen catabolic process (1); positive regulation of collagen catabolic process (2)
